Disease: developmental and epileptic encephalopathy 87
Species: Saccharomyces cerevisiae S288C
Database: Alliance of Genome Resources disease annotations
Description: A developmental and epileptic encephalopathy characterized by global developmental delay, severely impaired motor and cognitive development, hypotonia, and onset of frequent refractory seizures or infantile spasms between 6 and 15 months of age that has material basis in heterozygous mutation in the CDK19 gene on chromosome 6q21.
Identifier: DOID:0112221
Synonyms: DEE87; early infantile epileptic encephalopathy 87; EIEE87
Parent terms: is a early infantile epileptic encephalopathy; is a autosomal dominant disease; is a developmental and epileptic encephalopathy
Evidence codes: IEA electronic annotation

Associated genes (1):
- SSN3 (cyclin-dependent serine/threonine protein kinase SSN3): implicated via orthology, IEA based on CDK19 (Hsa), Cdk8 (Dme)
